MBD3L2 (Homo sapiens): relations recorded in curated interaction databases

MBD3L2 interacts with AHCYL1 (BioGRID) [PMID 33961781]; AHCYL2 (BioGRID) [PMID 33961781]; BCL11A (BioGRID) [PMID 33961781]; CCDC136 (BioGRID) [PMID 32296183]; CHD3 (BioGRID) [PMID 33961781]; CHD4 (BioGRID) [PMID 15701600, 33961781]; CHD5 (BioGRID) [PMID 33961781]; GATAD2A (BioGRID) [PMID 33961781]; GATAD2B (BioGRID) [PMID 33961781]; GGPS1 (BioGRID) [PMID 33961781]; GOLGA6L9 (IntAct/BioGRID) [PMID 32296183]; GPRASP2 (IntAct/BioGRID) [PMID 32296183]; HDAC1 (BioGRID) [PMID 15701600, 33961781]; HDAC2 (BioGRID) [PMID 15701600, 33961781]; KCTD15 (BioGRID) [PMID 33961781]; KLHDC2 (BioGRID) [PMID 33961781]; KRT27 (IntAct/BioGRID) [PMID 32296183]; KRT34 (IntAct/BioGRID) [PMID 32296183]; KRTAP6-3 (BioGRID) [PMID 32296183]; MBD2 (BioGRID) [PMID 15701600]; MBD3 (BioGRID) [PMID 15701600, 33961781]; MDFI (IntAct/BioGRID) [PMID 32296183]; MTA1 (BioGRID) [PMID 15701600, 33961781]; MTA2 (BioGRID) [PMID 15701600, 33961781]; MTA3 (BioGRID) [PMID 33961781].
MBD3L2 interacts with NIN (BioGRID) [PMID 33961781]; POLD3 (BioGRID) [PMID 15701600]; PROX1 (BioGRID) [PMID 33961781]; RBBP4 (BioGRID) [PMID 15701600, 33961781]; RBBP7 (BioGRID) [PMID 15701600, 33961781]; RUNDC3A (IntAct/BioGRID) [PMID 32296183]; SBK3 (IntAct/BioGRID) [PMID 32296183]; TRIML2 (IntAct/BioGRID) [PMID 32296183]; TRPC4AP (BioGRID) [PMID 33961781]; ZBTB10 (BioGRID) [PMID 33961781]; ZNF219 (BioGRID) [PMID 33961781]; ZNF296 (BioGRID) [PMID 33961781]; ZNF423 (BioGRID) [PMID 33961781]; ZNF521 (BioGRID) [PMID 33961781]; ZNF821 (BioGRID) [PMID 33961781].